# positive regulation of transcription initiation by RNA polymerase II

Organism: Nakaseomyces glabratus CBS 138
Source: Gene Ontology annotations
Aspect: biological process
Evidence codes: IEA electronic annotation

Any process that increases the rate, frequency or extent of a process involved in starting transcription from an RNA polymerase II promoter.

Genes annotated directly (3):
- CAGL0B04037g: acts upstream of or within, IEA
- CAGL0F06039g: acts upstream of or within, IEA
- CAGL0H10318g: acts upstream of or within, IEA

Identifier: GO:0060261
Synonyms: positive regulation of transcription initiation from RNA polymerase II promoter
Parent terms: is a positive regulation of transcription by RNA polymerase II; is a regulation of transcription initiation by RNA polymerase II; is a positive regulation of DNA-templated transcription initiation
Regulates: positively regulates transcription initiation at RNA polymerase II promoter
